# SRPX

Organism: Homo sapiens
Source: miEAA, NPInter mature

microRNAs (75):
hsa-miR-103a-2-5p, hsa-miR-106a-3p, hsa-miR-106b-3p, hsa-miR-107, hsa-miR-1276, hsa-miR-129-2-3p, hsa-miR-130a-3p, hsa-miR-130b-3p, hsa-miR-148a-3p, hsa-miR-148b-3p, hsa-miR-152-3p, hsa-miR-15a-3p, hsa-miR-15b-3p, hsa-miR-16-1-3p, hsa-miR-17-3p, hsa-miR-195-3p, hsa-miR-19a-3p, hsa-miR-19b-1-5p, hsa-miR-2052, hsa-miR-20a-3p, hsa-miR-20b-3p, hsa-miR-2115-3p, hsa-miR-301a-3p, hsa-miR-301b-3p, hsa-miR-302a-3p,
hsa-miR-302b-3p, hsa-miR-302c-3p, hsa-miR-302d-3p, hsa-miR-302e, hsa-miR-3134, hsa-miR-3146, hsa-miR-3155a, hsa-miR-320a-3p, hsa-miR-320b, hsa-miR-320c, hsa-miR-320d, hsa-miR-338-3p, hsa-miR-34a-3p, hsa-miR-372-3p, hsa-miR-373-3p, hsa-miR-377-3p, hsa-miR-424-3p, hsa-miR-4261, hsa-miR-4270, hsa-miR-4295, hsa-miR-4310, hsa-miR-4311, hsa-miR-454-3p, hsa-miR-494-3p, hsa-miR-497-3p,
hsa-miR-503-5p, hsa-miR-513a-3p, hsa-miR-518a-3p, hsa-miR-519a-3p, hsa-miR-519b-3p, hsa-miR-519c-3p, hsa-miR-519d-3p, hsa-miR-520a-3p, hsa-miR-520b-3p, hsa-miR-520c-3p, hsa-miR-520d-3p, hsa-miR-520e-3p, hsa-miR-524-3p, hsa-miR-526b-3p, hsa-miR-527, hsa-miR-543, hsa-miR-548m, hsa-miR-573, hsa-miR-583, hsa-miR-584-5p, hsa-miR-617, hsa-miR-646, hsa-miR-767-3p, hsa-miR-9-3p, hsa-miR-93-3p
